# linoleic acid epoxygenase activity (GO:0071614)

Organism: Homo sapiens
Source: miEAA, GO Annotations indirect mature

microRNAs (1):
- hsa-let-7b-5p
